Organism: Caenorhabditis elegans
Source: Alliance of Genome Resources disease annotations
Evidence codes: IEA electronic annotation

Associated genes (11):
- pgp-1 (Multidrug resistance protein pgp-1): implicated via orthology, IEA based on ABCB4 (Hsa)
- pgp-12 (P-GlycoProtein related): implicated via orthology, IEA based on ABCB4 (Hsa)
- pgp-14 (P-glycoprotein 14): implicated via orthology, IEA based on ABCB4 (Hsa)
- pgp-2 (ABC-type xenobiotic transporter): implicated via orthology, IEA based on ABCB4 (Hsa)
- pgp-3 (Multidrug resistance protein pgp-3): implicated via orthology, IEA based on ABCB4 (Hsa)
- pgp-4 (P-GlycoProtein related): implicated via orthology, IEA based on ABCB4 (Hsa)
- pgp-5 (P-GlycoProtein related): implicated via orthology, IEA based on ABCB4 (Hsa)
- pgp-6 (P-GlycoProtein related): implicated via orthology, IEA based on ABCB4 (Hsa)
- pgp-7 (P-GlycoProtein related): implicated via orthology, IEA based on ABCB4 (Hsa)
- pgp-8 (P-GlycoProtein related): implicated via orthology, IEA based on ABCB4 (Hsa)
- pgp-9 (P-GlycoProtein related): implicated via orthology, IEA based on ABCB4 (Hsa)

Disease: intrahepatic cholestasis of pregnancy 3
An intrahepatic cholestasis of pregnancy characterized by autosomal dominant inheritance that has material basis in mutation in the ABCB4 gene on chromosome 7q21.
Identifier: DOID:0070229
Synonyms: ICP3; pregnancy related cholestasis 3
Parent terms: is a autosomal dominant disease; is a intrahepatic cholestasis of pregnancy
